Set: regulation of nervous system development (GO:0051960)
Species: Caenorhabditis elegans
Database: WormEnrichr library Coexpression Predicted GO Biological Process 2018
Set type: genes predicted for the term from their co-expression with genes already linked to it

Genes (122):
- snrp-3 (U1 small nuclear ribonucleoprotein C)
- mec-8 (RRM domain-containing protein)
- cyb-1 (G2/mitotic-specific cyclin-B1)
- F33H2.3 (Acidic leucine-rich nuclear phosphoprotein 32-related protein 1)
- sex-1 (Steroid hormone receptor family member cnr14)
- cdk-11.2 (Cyclin-dependent kinase 11.2)
- srh-71 (Serpentine Receptor, class H)
- pak-1 (Serine/threonine-protein kinase pak-1)
- srh-141 (Serpentine Receptor, class H)
- elof-1 (Transcription elongation factor 1 homolog)
- ubc-3 (UBC core domain-containing protein;UBIQUITIN_CONJUGAT_2 domain-containing protein)
- pgp-4 (P-GlycoProtein related)
- epg-7 (Autophagy-related protein 11 C-terminal domain-containing protein)
- srh-217 (Serpentine Receptor, class H)
- smf-1 (NRAMP-like transporter smf-1)
- div-1 (DNA polymerase alpha subunit B)
- epg-6 (Ectopic P granules protein 6)
- gldi-4 (ZZ-type domain-containing protein)
- hlh-3 (Helix-loop-helix protein 3)
- lin-53 (putative histone-binding protein lin-53)
- alg-2 (Protein argonaute-1)
- flh-1 (FLYWCH transcription factor 1)
- hmg-1.2 (High mobility group protein 1.2)
- F19F10.1 (ETS domain-containing protein)
- Y60A9.3 (C3H1-type domain-containing protein)
- cyn-8 (Peptidyl-prolyl cis-trans isomerase 8)
- lsy-2 (Zinc finger protein lsy-2)
- F22B5.10 (Calcium load-activated calcium channel homolog)
- fox-1 (Sex determination protein fox-1)
- ham-1 (Stork-head box protein ham-1)
- rsp-2 (putative splicing factor, arginine/serine-rich 2)
- skr-7 (Skp1-related protein)
- ceh-36 (Homeobox protein ceh-36)
- taf-7.1 (TAFII55 protein conserved region domain-containing protein)
- F18E3.10 (Serpentine Receptor, class H)
- his-72 (Histone H3.3 type 2)
- unc-37 (Transcription factor unc-37)
- epg-2 (Ectopic P granules protein 2)
- pcn-1 (Proliferating cell nuclear antigen)
- sms-2 (Phosphatidylcholine:ceramide cholinephosphotransferase 2)
- ceh-20 (Homeobox protein ceh-20)
- abl-1 (F-actin binding domain-containing protein;Tyrosine-protein kinase;Tyrosine-protein kinase abl-1)
- mig-14 (Protein wntless homolog)
- ztf-11 (Zinc finger protein ztf-11)
- swan-1 (WD_REPEATS_REGION domain-containing protein)
- pdk-1 (3-phosphoinositide-dependent protein kinase 1)
- sdz-28 (BTB domain-containing protein)
- snfc-5 (SWI/SNF Subunit INI1 DNA binding domain-containing protein)
- flwr-1 (Calcium channel flower)
- hel-1 (Spliceosome RNA helicase DDX39B homolog)
- pen-2 (Gamma-secretase subunit pen-2)
- C56E6.2 (Ras-related protein Rab-21)
- copz-1 (putative coatomer subunit zeta)
- sorf-1 (Suppressor of organelle fusion 1)
- puf-9 (PUM-HD domain-containing protein)
- set-1 (Histone-lysine N-methyltransferase set-1;SET domain-containing protein)
- skr-10 (Skp1-related protein)
- Y94A7B.11 (Reactive oxygen species modulator 1)
- mdt-18 (Mediator of RNA polymerase II transcription subunit 18)
- arf-1 (ADP-ribosylation factor 1-like 2)
- arr-1 (Beta-arrestin arr-1)
- sem-2 (Transcription factor sem-2)
- cec-4 (Chromo domain-containing protein cec-4)
- gei-4 (BZIP domain-containing protein)
- sdn-1 (Syndecan;putative syndecan)
- rabr-1 (RAB family)
- rnr-2 (Ribonucleoside-diphosphate reductase small chain)
- lin-66 (GATA-type domain-containing protein)
- top-1 (DNA topoisomerase 1)
- mis-12 (uncharacterized protein)
- hlh-27 (BHLH domain-containing protein)
- pap-1 (Poly(A) polymerase)
- sptf-1 (Specificity protein transcription factor 1)
- dhhc-1 (Palmitoyltransferase)
- dpy-30 (Dosage compensation protein dpy-30)
- taf-11.1 (Transcription initiation factor TFIID subunit 11)
- gfi-3 (Protein gfi-3)
- pha-4 (Defective pharyngeal development protein 4)
- hlh-2 (Helix-loop-helix protein hlh-2)
- rsp-6 (putative splicing factor, arginine/serine-rich 6)
- ebp-3 (EB1 C-terminal domain-containing protein)
- flh-3 (FLYWCH transcription factor 3)
- cpd-2 (Peptidase M14 domain-containing protein)
- atg-16.1 (Autophagic-related protein 16.1)
- cya-1 (G2/mitotic-specific cyclin-A1)
- txt-2 (non-specific serine/threonine protein kinase)
- cfz-2 (Frizzled-2)
- spr-3 (Suppressor of presenilin protein 3)
- R04A9.7 (Non-specific serine/threonine protein kinase)
- nrde-3 (Nuclear RNAi defective-3 protein)
- dcn-1 (Defective in cullin neddylation protein 1)
- cnd-1 (Neurogenic differentiation factor 1)
- ncbp-1 (Nuclear cap-binding protein subunit 1)
- ref-1 (Regulator of fusion ref-1)
- tba-1 (Tubulin alpha chain)
- ari-1.2 (RBR-type E3 ubiquitin transferase)
- cht-1 (putative endochitinase)
- tsp-21 (Tetraspanin-21)
- csn-2 (COP9 signalosome complex subunit 2)
- Y116A8C.20 (C3H1-type domain-containing protein)
- cdl-1 (Histone RNA hairpin-binding protein)
- peli-1 (Protein pellino)
- apm-3 (MHD domain-containing protein)
- snrp-40.1 (U5 small nuclear ribonucleoprotein 40 kDa protein)
- kbp-2 (Mediator of RNA polymerase II transcription subunit 21)
- plr-1 (putative E3 ubiquitin-protein ligase plr-1)
- mcm-7 (DNA replication licensing factor MCM7)
- gut-2 (U6 snRNA-associated Sm-like protein LSm2)
- hlh-25 (Helix-loop-helix protein 25)
- asp-19 (Peptidase A1 domain-containing protein)
- vet-6 (Very Early Transcript)
- gadr-2 (Leucine-rich repeat-containing protein)
- kin-33 (Protein kinase domain-containing protein;non-specific serine/threonine protein kinase)
- tbx-2 (T-box protein 2)
- sup-36 (SUPpressor)
- taf-12 (Transcription initiation factor TFIID subunit 12)
- coh-1 (Rad21/Rec8-like protein C-terminal eukaryotic domain-containing protein;Rad21_Rec8 domain-containing protein)
- unc-130 (Forkhead box protein unc-130)
- hst-2 (Heparan sulfate 2-O-sulfotransferase hst-2)
- mdf-2 (HORMA domain-containing protein;Mitotic spindle assembly checkpoint protein MAD2A)
- R02C2.1 (Protein kinase domain-containing protein)
- ZK1127.3 (EAF7 family protein)
